# face development

Organism: Danio rerio
Source: FishEnrichr library Phenotype GeneRIF Predicted zscore
Set type: genes predicted for the term from their co-expression with genes already linked to it

Genes (73):
- cdx4 (caudal type homeobox 4)
- bms1 (BMS1 ribosome biogenesis factor)
- dpy30 (dpy-30 histone methyltransferase complex regulatory subunit)
- her11 (hairy-related 11)
- sfrp1a (secreted frizzled-related protein 1a)
- lamb1a (laminin subunit beta 1a)
- fgf3 (fibroblast growth factor 3)
- dlx3b (distal-less homeobox 3b)
- igf2bp1 (insulin like growth factor 2 mRNA binding protein 1)
- fzd7a (frizzled class receptor 7a)
- hes3 (hes family bHLH transcription factor 3)
- wnt5b (wingless-type MMTV integration site family, member 5b)
- lft1 (lefty1)
- alcamb (activated leukocyte cell adhesion molecule b)
- bmp2b (bone morphogenetic protein 2b)
- cdkn1ca (cyclin dependent kinase inhibitor 1Ca)
- sox21a (SRY-box transcription factor 21a)
- nkx2.7 (NK2 transcription factor related 7)
- znfl1 (zinc finger-like gene 1)
- apela (apelin receptor early endogenous ligand)
- pax3b (paired box 3b)
- actl6a (actin like 6A)
- fbl (fibrillarin rRNA 2'-O-methyltransferase)
- crabp2b (cellular retinoic acid binding protein 2, b)
- gar1 (GAR1 ribonucleoprotein)
- zic3 (zic family member 3 heterotaxy 1 (odd-paired homolog, Drosophila))
- cers2b (ceramide synthase 2b)
- gli2a (GLI family zinc finger 2a)
- bmp7a (bone morphogenetic protein 7a)
- pes1 (pescadillo ribosomal biogenesis factor 1)
- meox1 (mesenchyme homeobox 1)
- cdx1a (caudal type homeobox 1a)
- mdm2 (MDM2 proto-oncogene)
- nop10 (NOP10 ribonucleoprotein homolog (yeast))
- ctnnb1 (catenin beta 1)
- nucleolin (nucleolin multifunctional protein)
- ripply1 (ripply transcriptional repressor 1)
- cert1a (ceramide transporter 1a)
- greb1 (growth regulating estrogen receptor binding 1)
- elavl1a (ELAV like RNA binding protein 1a)
- wnt3a (wingless-type MMTV integration site family, member 3A)
- tfap2c (transcription factor AP-2 gamma (activating enhancer binding protein 2 gamma))
- lfng (LFNG O-fucosylpeptide 3-beta-N-acetylglucosaminyltransferase)
- kri1 (KRI1 homolog)
- pard6gb (par-6 family cell polarity regulator gamma b)
- smo (smoothened, frizzled class receptor)
- pax3a (paired box 3a)
- aplnrb (apelin receptor b)
- etv4 (ETS variant transcription factor 4)
- lama1 (laminin subunit alpha 1)
- irx7 (iroquois homeobox 7)
- kctd12.1 (potassium channel tetramerization domain containing 12, tandem duplicate 1)
- paics (phosphoribosylaminoimidazole carboxylase, phosphoribosylaminoimidazole succinocarboxamide synthetase)
- efnb2b (ephrin B2b)
- hcfc1b (host cell factor C1b)
- dld (deltaD)
- snai1a (snail family zinc finger 1a)
- olig4 (oligodendrocyte transcription factor 4)
- her8a (hairy-related 8a)
- myf5 (myogenic factor 5)
- hoxb1a (homeobox B1a)
- sae1 (SUMO1 activating enzyme subunit 1)
- tp53 (tumor protein p53)
- her1 (hairy-related 1)
- gpr151 (G protein-coupled receptor 151)
- chd7 (chromodomain helicase DNA binding protein 7)
- hspb1 (heat shock protein family B (small) member 1)
- tbx16l (T-box transcription factor 16, like)
- otx2a (orthodenticle homeobox 2a)
- mespba (mesoderm posterior ba)
- nog1 (noggin 1)
- cyp2aa9 (cytochrome P450, family 2, subfamily AA, polypeptide 9)
- hdac1 (histone deacetylase 1)
